GO0033089 positive regulation of t cell differentiation in thymus
Homo sapiens, miEAA, miRWalk GO mature

microRNAs (6):
- hsa-miR-484
- hsa-miR-31-5p
- hsa-miR-335-5p
- hsa-miR-26b-5p
- hsa-miR-1-3p
- hsa-miR-98-5p
